Set: TG(18:3(6Z,9Z,12Z)/14:0/18:3(6Z,9Z,12Z))
Species: Homo sapiens
Database: Harmonizome dataset HMDB Metabolites of Enzymes
Link: http://www.hmdb.ca/metabolites/HMDB52845
Set type: metabolite
Association: protein-metabolite associations by manual literature curation
Measurement: association by literature curation

Genes (34):
APOA1 APOA4 APOA5 APOB APOC3 APOE CD36 CEL CES1 CETP CPT1A CPT1B CPT2 DGAT1 DGAT2 LIPA LIPC LIPE LIPF LIPG LPL MGLL MOGAT1 MOGAT2 MOGAT3
MTTP P4HB PLB1 PNLIP PNLIPRP1 PNLIPRP2 PNPLA3 PNPLA4 SLC27A1
